# CBFA2T3 (CBFA2/RUNX1 partner transcriptional co-repressor 3) (part 4 of 4)

Organism: Homo sapiens
Source: GTRD 20.06
Method: at least one ChIP-seq meta-cluster of the factor in the promoter, -1000 to +100 bp from the transcription start site

Bound genes, continued:
RAD51B RAD51C RAD52 RAD54B RAD54L RAD9A RAD9B RADIL RAE1 RAET1E RAET1E-AS1 RAF1 RAG1 RALA RALB RALBP1 RALGAPA2 RALGAPB RALGDS RALGPS1 RALGPS2 RALY RALYL RANBP1 RANBP10
RANBP2 RANBP3 RANBP3-DT RANGAP1 RAP1GAP RAP1GAP2 RAP2A RAP2B RAP2C RAPGEF2 RAPGEF3 RAPGEF4 RAPGEF6 RARA RARG RARS1 RARS2 RASA1 RASAL1 RASAL2 RASAL2-AS1 RASAL3 RASGEF1B RASGEF1C RASGRF1
RASGRP2 RASGRP3 RASGRP4 RASIP1 RASSF1 RASSF2 RASSF4 RASSF5 RASSF7 RAVER1 RB1CC1 RBAK RBAK-RBAKDN RBBP4 RBBP5 RBBP6 RBBP8 RBBP9 RBCK1 RBFA RBFOX2 RBIS RBL1 RBL2 RBM10
RBM12B RBM12B-DT RBM14 RBM15 RBM15-AS1 RBM15B RBM17 RBM18 RBM19 RBM23 RBM25 RBM26 RBM26-AS1 RBM27 RBM27-POU4F3 RBM3 RBM34 RBM39 RBM4 RBM42 RBM43 RBM45 RBM47 RBM48 RBM5
RBM5-AS1 RBM6 RBM7 RBM8A RBMS2 RBPJ RBPJL RBPMS RBPMS2 RBSN RBX1 RC3H2 RCAN1 RCAN3 RCBTB2 RCC1 RCC1L RCC2 RCE1 RCHY1 RCL1 RCN2 RCN3 RCOR1 RCOR2
RCOR3 RDH10 RDH10-AS1 RDH11 RDH13 RDH14 RDM1 RECQL4 RECQL5 REEP4 REEP6 RELA RELB RELCH RELL1 RELT REN REPIN1 REPIN1-AS1 REPS1 RER1 RERE REST RETN RETREG2
RETREG3 RETSAT REV1 REV3L REX1BD REXO2 REXO4 RFC2 RFC3 RFC5 RFESD RFFL RFT1 RFX1 RFX2 RFX2-AS1 RFX3 RFX5 RFX8 RFXANK RGCC RGL1 RGL2 RGL4 RGMB
RGMB-AS1 RGR RGS12 RGS18 RGS19 RGS2 RGS20 RGS3 RGS5 RGS7 RGS9 RGS9BP RHAG RHBDD1 RHBDD2 RHBDD3 RHBDF1 RHBDF2 RHCE RHD RHEB RHEBL1 RHEX RHNO1 RHOA
RHOBTB3 RHOC RHOF RHOG RHOH RHOT1 RHPN1 RHPN1-AS1 RHPN2 RIBC1 RIC1 RIC8A RIC8B RIDA RIF1 RILP RILPL2 RIMOC1 RIMS2 RIN1 RIN3 RINT1 RIOK1 RIOK3 RIOX1
RIPK1 RIPOR3 RIPOR3-AS1 RIT1 RLF RLN3 RMC1 RMDN1 RMDN2 RMDN3 RMI1 RMI2 RMND1 RMND5A RMND5B RN7SK RN7SKP11 RN7SKP114 RN7SKP123 RN7SKP130 RN7SKP168 RN7SKP175 RN7SKP192 RN7SKP197 RN7SKP226
RN7SKP241 RN7SKP273 RN7SKP276 RN7SKP4 RN7SKP91 RN7SL1 RN7SL138P RN7SL162P RN7SL2 RN7SL200P RN7SL236P RN7SL260P RN7SL30P RN7SL346P RN7SL371P RN7SL413P RN7SL443P RN7SL446P RN7SL481P RN7SL521P RN7SL525P RN7SL555P RN7SL569P RN7SL580P RN7SL645P
RN7SL672P RN7SL692P RN7SL708P RN7SL713P RN7SL737P RN7SL738P RN7SL75P RNA5SP131 RNA5SP144 RNA5SP146 RNA5SP152 RNA5SP155 RNA5SP202 RNA5SP283 RNA5SP324 RNA5SP392 RNA5SP41 RNA5SP429 RNA5SP478 RNA5SP493 RNA5SP55 RNA5SP82 RNA5SP89 RNA5SP96 RNASE1
RNASE2 RNASE3 RNASE4 RNASE7 RNASEH1 RNASEH1-DT RNASEH2A RNASEH2B RNASEH2C RNASEK RNASEK-C17orf49 RNASET2 RNF103 RNF103-CHMP3 RNF11 RNF111 RNF113A RNF114 RNF115 RNF121 RNF123 RNF125 RNF138 RNF139 RNF139-DT
RNF14 RNF145 RNF149 RNF157 RNF166 RNF167 RNF168 RNF169 RNF19A RNF19B RNF207 RNF212 RNF213 RNF215 RNF216 RNF216P1 RNF217 RNF220 RNF224 RNF227 RNF24 RNF26 RNF31 RNF32 RNF34
RNF38 RNF40 RNF43 RNF44 RNF5 RNF7 RNF8 RNFT1 RNFT1-DT RNFT2 RNGTT RNH1 RNMT RNPC3-DT RNPEPL1 RNPS1 RNU1-16P RNU1-19P RNU1-22P RNU1-62P RNU1-98P RNU11 RNU11-2P RNU12 RNU2-17P
RNU2-4P RNU2-52P RNU2-58P RNU2-6P RNU4-1 RNU4-25P RNU4-28P RNU4-59P RNU4-68P RNU4-92P RNU5B-1 RNU5D-1 RNU5F-7P RNU6-1 RNU6-1015P RNU6-1039P RNU6-1054P RNU6-1105P RNU6-1110P RNU6-1114P RNU6-1122P RNU6-1128P RNU6-112P RNU6-1160P RNU6-1161P
RNU6-1168P RNU6-1213P RNU6-1216P RNU6-1219P RNU6-1237P RNU6-1249P RNU6-1262P RNU6-1306P RNU6-140P RNU6-166P RNU6-169P RNU6-174P RNU6-176P RNU6-2 RNU6-218P RNU6-316P RNU6-327P RNU6-347P RNU6-437P RNU6-456P RNU6-547P RNU6-55P RNU6-564P RNU6-584P RNU6-618P
RNU6-633P RNU6-678P RNU6-696P RNU6-707P RNU6-724P RNU6-735P RNU6-797P RNU6-800P RNU6-805P RNU6-821P RNU6-835P RNU6-914P RNU6-924P RNU6-927P RNU6-92P RNU6-939P RNU6-947P RNU6-954P RNU6ATAC RNU6ATAC32P RNU6ATAC34P RNU7-124P RNU7-200P RNU7-55P RNVU1-2
RNVU1-21 RNVU1-2A RNVU1-4 RNY1P10 RNY1P15 RNY1P7 RNY1P9 RNY3 RNY3P11 RNY4P36 RO60 ROBO1 ROBO3 ROBO4 ROCK1 ROCK1P1 ROGDI ROPN1L ROR2 RORA-AS1 RORC RP2 RP9P RPA1 RPA2
RPA3 RPAIN RPAP1 RPAP2 RPAP3 RPGRIP1 RPH3AL RPIA RPL10 RPL10A RPL10AP4 RPL10P15 RPL12 RPL13 RPL13P RPL13P5 RPL14 RPL15 RPL15P11 RPL17 RPL17-C18orf32 RPL17P41 RPL18 RPL18A RPL19
RPL21 RPL21P135 RPL21P45 RPL21P49 RPL21P7 RPL21P81 RPL22 RPL23 RPL23A RPL23AP65 RPL23AP7 RPL23AP77 RPL23AP79 RPL24 RPL26 RPL26P29 RPL26P31 RPL27 RPL27A RPL29P34 RPL3 RPL30P12 RPL31 RPL31P58 RPL32
RPL34 RPL34-DT RPL35 RPL35AP RPL36 RPL36AL RPL37 RPL37A RPL37A-DT RPL38 RPL39L RPL5 RPL6P25 RPL7 RPL7A RPL7AP83 RPL7L1P16 RPL7P25 RPL8 RPL9 RPL9P17 RPL9P3 RPLP0P12 RPLP1 RPLP2
RPLP2P4 RPN1 RPN2 RPP14 RPP21 RPP38 RPP40 RPRD1A RPRD1B RPRD2 RPS10 RPS10-NUDT3 RPS11 RPS11P4 RPS12 RPS12P9 RPS13 RPS13P8 RPS15 RPS15A RPS15AP1 RPS15AP29 RPS16 RPS17 RPS17P6
RPS18 RPS18P3 RPS19 RPS19BP1 RPS2 RPS20P28 RPS21 RPS21-DT RPS24 RPS24P6 RPS25 RPS27 RPS28 RPS29 RPS2P36 RPS2P37 RPS2P46 RPS2P50 RPS3 RPS3A RPS4XP16 RPS4XP19 RPS5 RPS6 RPS6KA1
RPS6KA2 RPS6KA3 RPS6KA5 RPS6KB1 RPS6KB2 RPS6KC1 RPS7 RPS8 RPS9 RPSA RPSAP31 RPTOR RPUSD1 RPUSD2 RPUSD3 RPUSD4 RRAGB RRAGC RRAGC-DT RRAS RRAS2 RRBP1 RREB1 RRM1 RRM2
RRM2B RRP1 RRP12 RRP1B RRP8 RRP9 RRS1 RRS1-DT RSAD1 RSAD2 RSBN1 RSBN1L RSF1 RSL1D1 RSL24D1 RSPH1 RSPH1-DT RSPH14 RSPH3 RSPO4 RSRC1 RSRC2 RSRP1 RSU1 RTCB
RTEL1 RTEL1-TNFRSF6B RTF2 RTKN RTL1 RTL10 RTL8C RTN1 RTN3 RTN4 RTN4R RTRAF RTTN RUBCN RUBCNL RUFY1 RUFY2 RUFY4 RUMY1 RUNDC1 RUNX1T1 RUNX2 RUNX3 RUSC1 RUSC1-AS1
RUSC2 RUSF1 RUSF1-DT RUVBL1 RUVBL2 RWDD1 RWDD2A RXRA RXRB RXYLT1 S100A11 S100A12 S100A2 S100A4 S100A5 S100A8 S100A9 S100B S100PBP S100Z SAC3D1 SACK1A SACK1F SACM1L SACS
SAE1 SAFB SAFB2 SAMD11 SAMD4A SAMD4B SAMD8 SAMHD1 SAMSN1-AS1 SAMTOR SAP130 SAP18 SAP30 SAP30-DT SAP30BP SAP30BP-AS1 SAR1A SARAF SARDH SARNP SARS2 SART3 SASH1 SASS6 SAT1
SAT2 SATB1 SAV1 SAXO2 SAXO5 SAYSD1 SBDSP1 SBF2 SBF2-AS1 SBK1 SBNO1 SBNO2 SC5D SCAF1 SCAF11 SCAI SCAMP1 SCAMP1-AS1 SCAMP3 SCAMP4 SCAMP5 SCAND1 SCAND3 SCAPER SCARB1
SCARB2 SCARNA16 SCARNA2 SCAT2 SCAT8 SCD SCFD1 SCFD2 SCG3 SCG5 SCGB1A1 SCIMP SCIN SCIRT SCLT1 SCLY SCMH1 SCML1 SCML2P1 SCML4 SCN7A SCN8A SCO2 SCPEP1 SCTR
SCUBE1 SCUBE1-AS1 SCYL2 SDAD1 SDCBP2-AS1 SDCCAG8 SDE2 SDF2 SDF2L1 SDF4 SDHA SDHAF1 SDHAF2 SDHAF3 SDHAF4 SDHAP1 SDHAP2 SDHB SDHC SDHD SDK2 SDSL SEC11A SEC14L1 SEC14L2
SEC14L4 SEC14L5 SEC22A SEC22C SEC23A SEC23B SEC24D SEC31A SEC61A1 SEC61G SEC61G-DT SEC62 SECISBP2 SECISBP2L SEH1L SEL1L SELENBP1 SELENOH SELENOI SELENOK SELENOT SELENOW SELPLG SEMA3D SEMA3F
SEMA4A SEMA4B SEMA4C SEMA4D SEMA4F SEMA5B SEMA6A SEMA6C SEMA7A SENCR SENP2 SENP3 SENP7 SENP8 SEPTIN1 SEPTIN11 SEPTIN2 SEPTIN4 SEPTIN5 SEPTIN6 SEPTIN7 SEPTIN7-DT SEPTIN7P13 SEPTIN7P2 SEPTIN7P9
SEPTIN9 SEPTIN9-DT SERAC1 SERBP1 SERF2 SERGEF SERINC1 SERINC3 SERINC4 SERP1 SERPINB1 SERPINB2 SERPINB6 SERPINB8 SERPINC1 SERPINF1 SERPINI1 SERTAD1 SERTAD2 SERTAD3 SERTAD3-AS1 SESN1 SESN3 SET SETBP1
SETD1A SETD2 SETD3 SETD4 SETD5 SETD9 SETDB1 SETDB2 SETMAR SETX SEZ6 SEZ6L SEZ6L2 SF1 SF3A1 SF3A2 SF3A3 SF3B1 SF3B2 SF3B3 SF3B5 SF3B6 SFI1 SFN SFPQ
SFR1 SFRP5 SFT2D1 SFT2D2 SFT2D3 SFTA2 SFXN2 SFXN3 SFXN5 SGCA SGF29 SGIP1 SGK1 SGK3 SGMS1 SGMS2 SGO1 SGPL1 SGSM3 SGTA SH2B1 SH2B2 SH2B3 SH2D1A SH2D2A
SH2D3A SH2D3C SH2D4B SH2D6 SH2D7 SH3BGR SH3BGRL3 SH3BP1 SH3BP2 SH3BP5 SH3BP5L SH3GL1 SH3GL3 SH3GLB2 SH3KBP1 SH3PXD2A-AS1 SH3TC1 SH3YL1 SHARPIN SHBG SHC1 SHC4 SHE SHF SHISA5
SHLD2 SHLD3 SHMT2 SHOC1 SHPK SHPRH SHQ1 SHROOM2 SIAE SIAH1 SIAH2 SIDT2 SIGIRR SIGLEC10 SIGLEC11 SIGLEC14 SIGLEC15 SIGLEC17P SIGLEC5 SIGLEC6 SIGLECL1 SIGMAR1 SIK3 SIKE1 SIL1
SIN3A SIN3B SINHCAF SIPA1 SIPA1L1 SIPA1L3 SIRAL1 SIRPB1 SIRPB2 SIRPB3P SIRPG-AS1 SIRT1 SIRT2 SIRT4 SIRT5 SIRT6 SIRT7 SIVA1 SIX3-AS1 SIX5 SKA1 SKA2 SKA3 SKAP2 SKI
SKIC8 SKIL SKOR1-AS1 SKP2 SLA SLA2 SLAIN2 SLAMF1 SLAMF9 SLBP SLC10A4 SLC10A7 SLC11A2 SLC12A2-DT SLC12A4 SLC12A6 SLC12A8 SLC12A9 SLC15A3 SLC15A4 SLC16A1 SLC16A10 SLC16A13 SLC16A3 SLC16A5
SLC16A6 SLC16A7 SLC17A2 SLC17A5 SLC17A9 SLC18A2-AS1 SLC18B1 SLC19A1 SLC1A3 SLC1A4 SLC1A5 SLC1A7 SLC22A11 SLC22A13 SLC22A20P SLC22A23 SLC22A4 SLC22A5 SLC23A1 SLC23A2 SLC24A1 SLC25A10 SLC25A11 SLC25A12 SLC25A13
SLC25A16 SLC25A18 SLC25A19 SLC25A20 SLC25A21 SLC25A22 SLC25A23 SLC25A25 SLC25A26 SLC25A28 SLC25A3 SLC25A30 SLC25A32 SLC25A33 SLC25A35 SLC25A37 SLC25A38 SLC25A39 SLC25A40 SLC25A42 SLC25A43 SLC25A44 SLC25A45 SLC25A48-AS1 SLC25A5
SLC25A5-AS1 SLC25A51 SLC25A6 SLC26A10P SLC26A11 SLC26A2 SLC26A6 SLC26A8 SLC26A9 SLC27A1 SLC27A3 SLC27A4 SLC27A5 SLC28A2-AS1 SLC2A1 SLC2A1-DT SLC2A11 SLC2A12 SLC2A4 SLC2A4RG SLC2A5 SLC2A7 SLC2A9 SLC2A9-AS1 SLC30A5
SLC30A6 SLC30A6-DT SLC30A7 SLC31A1 SLC31A2 SLC33A1 SLC33A2 SLC34A1 SLC34A2 SLC35A3 SLC35A5 SLC35B1 SLC35B3 SLC35B4 SLC35D1 SLC35D4 SLC35E1 SLC35E2B SLC35E3 SLC35F2 SLC35F4 SLC35F5 SLC35G1 SLC35H1 SLC36A1
SLC37A2 SLC37A3 SLC37A4 SLC38A1 SLC38A2 SLC38A4-AS1 SLC38A5 SLC38A6 SLC38A7 SLC38A8 SLC38A9 SLC39A1 SLC39A10 SLC39A13 SLC39A14 SLC39A3 SLC39A4 SLC39A6 SLC39A7 SLC39A8 SLC3A2 SLC40A1 SLC41A1 SLC41A2 SLC41A3
SLC43A3 SLC44A1 SLC45A4 SLC48A1 SLC4A1 SLC4A2 SLC4A7 SLC4A9 SLC52A2 SLC5A10 SLC5A3 SLC60A2 SLC60A2-DT SLC66A1 SLC66A2 SLC66A2P2 SLC66A3 SLC67A1 SLC6A19 SLC6A6 SLC71A2 SLC75A1 SLC7A11 SLC7A5P1 SLC7A6
SLC7A6OS SLC7A8 SLC8B1 SLC9A1 SLC9A3 SLC9A3-OT1 SLC9B1 SLC9D1 SLCO1A2 SLCO2B1 SLCO3A1 SLCO4C1 SLEAR SLF2 SLFN13 SLK SLMAP SLPI SLU7 SLX4 SLX4IP SLX9 SMAD3 SMAD4 SMAD5
SMAD6 SMAD7 SMAP1 SMAP2 SMARCA2 SMARCA4 SMARCA5 SMARCAD1 SMARCAD1-DT SMARCAL1 SMARCC1 SMARCD1 SMARCD2 SMARCD3 SMARCE1 SMC1A SMC3 SMC4 SMCHD1 SMCO1 SMCO4 SMCR8 SMDT1 SMG1P3 SMG1P5
SMG5 SMG6 SMG7 SMG7-AS1 SMG9 SMIM1 SMIM12 SMIM13 SMIM14 SMIM14-DT SMIM15 SMIM2-AS1 SMIM24 SMIM26 SMIM29-AS1 SMIM35 SMIM5 SMIM7 SMNDC1 SMPD1 SMPD2 SMPD4 SMTN SMTNL2 SMU1
SMUG1 SMURF2 SMYD2 SMYD3 SMYD3-AS1 SMYD4 SMYD5 SNAI1 SNAI3 SNAP23 SNAP25-AS1 SNAP29 SNAPC1 SNAPC2 SNAPC3 SNAPC5 SNAPIN SNCA SNCA-AS1 SND1 SND1-IT1 SNED1 SNHG1 SNHG10 SNHG11
SNHG12 SNHG16 SNHG17 SNHG20 SNHG21 SNHG29 SNHG3 SNHG31 SNHG32 SNHG4 SNHG5 SNHG7 SNHG8 SNORA13 SNORA14B SNORA16A SNORA16B SNORA21 SNORA24 SNORA26 SNORA31B SNORA41B SNORA47 SNORA48 SNORA57
SNORA58B SNORA63 SNORA74B SNORA78 SNORA80E SNORD101 SNORD111 SNORD115-17 SNORD12C SNORD13 SNORD15A SNORD19B SNORD19C SNORD1B SNORD2 SNORD25 SNORD26 SNORD27 SNORD3J SNORD42B SNORD43 SNORD45C SNORD46 SNORD48 SNORD55
SNORD58B SNORD59A SNORD84 SNORD95 SNORD96B SNORD98 SNPH SNRK SNRNP200 SNRNP40 SNRNP48 SNRNP70 SNRPA SNRPA1 SNRPA1-DT SNRPB SNRPB2 SNRPC SNRPCP7 SNRPD1 SNRPD2 SNRPD3 SNRPF SNRPF-DT SNRPG
SNTB2 SNTG2 SNU13 SNUPN SNX1 SNX10 SNX10-AS1 SNX12 SNX14 SNX16 SNX17 SNX19 SNX21 SNX25 SNX27 SNX29P2 SNX3 SNX30 SNX30-DT SNX32 SNX4 SNX5 SNX8 SOBP SOCS2
SOCS3 SOCS4 SOCS5 SOCS6 SOD2 SOHLH2 SORBS1 SORBS3 SORD SORD2P SORT1 SOS1 SOS2 SOST SOWAHD SOX12 SOX6 SP1 SP100 SP140L SP2 SP3 SP4 SP7 SP8
SPA17 SPAAR SPACA3 SPACA5 SPACA6 SPAG1 SPAG17 SPAG4 SPAG5 SPAG7 SPAG8 SPAG9 SPART SPAST SPATA1 SPATA12 SPATA13-AS1 SPATA17 SPATA2 SPATA20 SPATA22 SPATA24 SPATA31G1 SPATA4 SPATC1
SPATC1L SPATS1 SPATS2 SPC24 SPC25 SPCS1 SPCS2 SPDL1 SPDYC SPECC1 SPECC1-DT SPEG SPEN SPG11 SPG21 SPHK1 SPHK2 SPI1 SPIN4 SPINK4 SPINT2 SPMAP2L SPMIP2 SPMIP6 SPMIP8
SPN SPNS1 SPNS3 SPON2 SPOP SPOPL SPP1 SPPL2B SPPL3 SPRED1 SPRED2 SPRED3 SPRING1 SPRR2A SPRR2F SPRTN SPRY2 SPRY3 SPRY4 SPRYD3 SPRYD4 SPRYD7 SPSB3 SPSB4 SPTA1
SPTAN1 SPTB SPTBN1 SPTBN2 SPTBN4 SPTBN5 SPTLC1 SPTLC2 SPTSSB SQLE SQLE-DT SQSTM1 SRBD1 SRCAP SRCIN1 SRD5A1 SRD5A3 SRD5A3-AS1 SREBF1 SREBF2 SREK1 SREK1IP1 SRF SRGAP2 SRGAP3
SRI SRM SRP68 SRP72P2 SRP9 SRPK1 SRPK2 SRPRA SRRD SRRM1 SRRM2-AS1 SRRM5 SRRT SRSF1 SRSF10 SRSF11 SRSF2 SRSF3 SRSF5 SRSF7 SS18 SS18L1 SS18L2 SSB SSBP1
SSBP2 SSBP3 SSBP4 SSH1 SSH2 SSH3 SSNA1 SSR1 SSR2 SSR3 SSR4 SSR4P1 SSRP1 SSTR3 SSU72 SSU72-AS1 SSUH2 SSX2IP ST13 ST18 ST20 ST20-MTHFS ST3GAL1 ST3GAL2 ST3GAL3
ST3GAL4 ST3GAL5 ST3GAL6 ST6GAL1 ST6GALNAC2 ST6GALNAC4 ST6GALNAC6 ST7L ST8SIA1 ST8SIA4 STAC3 STAG2 STAG3L1 STAG3L3 STAG3L4 STAG3L5P STAMBPL1 STAP1 STAP2 STAR STARD10 STARD3 STARD3NL STARD4 STARD5
STARD6 STARD7 STARD9 STAT1 STAT2 STAT3 STAT4-AS1 STAT5A STAT6 STAU1 STAU2 STC2 STEAP1B-AS1 STEAP3 STEAP4 STEEP1 STIL STIM1 STIM2 STIM2-AS1 STIMATE STIMATE-MUSTN1 STIP1 STK10 STK11
STK11IP STK17B STK25 STK3 STK32B STK32C STK33 STK38 STK38L STK4 STK4-DT STK40 STKLD1 STMN1 STMN3 STMP1 STOM STOML1 STOML2 STON2 STPG1 STRADA STRBP STRIP1 STRN
STRN3 STRN4 STT3A STT3A-AS1 STT3B STUB1 STX10 STX11 STX12 STX16 STX16-NPEPL1 STX18 STX18-AS1 STX3 STX4 STX5 STX5-DT STX6 STX7 STXBP1 STXBP2 STXBP3 STXBP4 STXBP5 STXBP5-AS1
STYK1 STYX STYXL1 SUB1 SUCLA2 SUCLA2-AS1 SUCNR1 SUFU SUGP1 SUGP2 SUGT1 SUGT1-DT SULF2 SULT1B1 SULT1C2 SULT1C4 SUMO1 SUMO2 SUN2 SUN3 SUPT3H SUPT4H1 SUPT5H SUPV3L1 SURF4
SUSD3 SUSD4 SUSD6 SUV39H1 SV2A SVIL SVIL-AS1 SVIP SWI5 SWSAP1 SWT1 SYCE1L SYCE2 SYCN SYCP2 SYCP2L SYF2 SYK SYMPK SYN1 SYNDIG1L SYNE1 SYNE2 SYNE3-AS1 SYNGAP1
SYNGR1 SYNGR2 SYNGR4 SYNJ1 SYNM SYNPO SYNPO2 SYNPO2L SYNRG SYP SYPL1 SYPL2 SYT11 SYT16 SYT17 SYT7 SYT9-AS1 SYTL1 SYTL5 SYVN1 SZRD1 TAAR2 TAB1 TAB2 TAB3
TACC1 TACC3 TACO1 TADA1 TADA2B TADA3 TAF1 TAF11 TAF12 TAF13 TAF15 TAF1A TAF1A-AS1 TAF1B TAF1D TAF2 TAF3 TAF5L TAF6 TAF8 TAFA2 TAFAZZIN TAGAP TAGAP-AS1 TAGLN2
TAL1 TALDO1 TANC1 TANGO2 TAOK1 TAOK2 TAOK3 TAP1 TAP2 TAPBPL TARBP1 TARBP2 TARDBP TARID TARM1 TAS1R1 TASOR2 TATDN1 TATDN2 TATDN3 TAX1BP1 TAX1BP1-AS1 TAX1BP3 TBATA TBC1D10A
TBC1D10B TBC1D10C TBC1D14 TBC1D15 TBC1D16 TBC1D17 TBC1D2 TBC1D20 TBC1D22A TBC1D22B TBC1D23 TBC1D25 TBC1D2B TBC1D31 TBC1D4 TBC1D5 TBC1D8 TBC1D8-AS1 TBCA TBCB TBCC TBCCD1 TBCD TBCK TBILA
TBKBP1 TBL1X TBL1XR1 TBL2 TBL3 TBP TBPL1 TBX15 TBX3-AS1 TBX4 TBX6 TCAF1 TCAIM TCAM1P TCEA1 TCEA2 TCEANC2 TCERG1 TCF12 TCF19 TCF25 TCF3 TCF4 TCF7 TCFL5
TCHP TCIRG1 TCP1 TCP11L1 TCP11L2 TCTA TCTN1 TDG TDH TDP1 TDP2 TDRD3 TDRD7 TDRG1 TDRKH TDRKH-AS1 TEAD3 TEC TECPR1 TECPR2 TECR TEDC1 TEDC2-AS1 TEF TENM4
TENM4-AS1 TENT2 TENT5A TENT5C TENT5C-DT TEPSIN TERB2 TERF1 TERF2 TESK2 TESMIN TET1 TEX10 TEX14 TEX22 TEX261 TEX264 TF TFAM TFAP2E-AS1 TFAP4 TFB1M TFB2M TFDP1 TFDP2
TFE3 TFEB TFG TFIP11 TFIP11-DT TFPI TFPT TFR2 TFRC TG TGDS TGFA TGFB1 TGFB2 TGFBR2 TGFBR3 TGIF1 TGILR TGM2 TGM5 TGOLN2 TGS1 THADA THAP1 THAP11
THAP12 THAP2 THAP6 THAP7 THAP7-AS1 THAP8 THAP9 THAP9-AS1 THBS3-AS1 THBS4 THEM4 THEM6 THEMIS2 THOC1 THOC6 THOP1 THRAP3 THUMPD1 THUMPD3 THUMPD3-AS1 THYN1 TIAL1 TIAL1P1 TIALD TIAM2
TICAM2 TIFAB TIGAR TIGD1 TIGD4 TIGD5 TIGD6 TIMM10 TIMM10B TIMM13 TIMM17A TIMM17B TIMM21 TIMM22 TIMM23B-AGAP6 TIMM29 TIMM44 TIMM50 TIMM8A TIMM8B TIMM9 TIMP1 TINF2 TIPARP TIPE1
TIPE2 TIPIN TIRAP TIRAP-AS1 TJAP1 TJP2 TJP3 TK2 TKFC TKT TLCD3B TLCD4 TLCD4-RWDD3 TLE2 TLE3 TLE4 TLE6 TLK2 TLN1 TLNRD1 TLR1 TLR5 TLR9 TM2D2 TM2D3
TM4SF19-AS1 TM4SF4 TM6SF1 TM7SF3 TM9SF2 TM9SF4 TMA7 TMA7B TMBIM1 TMBIM4 TMBIM6 TMC5-AS1 TMC6 TMC7 TMC8 TMCC1 TMCC1-DT TMCC2 TMCC3 TMCO1 TMCO4 TMCO6 TMED1 TMED10 TMED2
TMED3 TMED4 TMED5 TMED7 TMED7-TICAM2 TMED9 TMEFF1 TMEFF2 TMEM100 TMEM102 TMEM105 TMEM106B TMEM106C TMEM107 TMEM108 TMEM109-DT TMEM11 TMEM11-DT TMEM115 TMEM116 TMEM120B TMEM123 TMEM126A TMEM126B TMEM127
TMEM131L TMEM135 TMEM138 TMEM141 TMEM143 TMEM144 TMEM147 TMEM147-AS1 TMEM14B TMEM14B-DT TMEM14C TMEM150A TMEM154 TMEM160 TMEM161A TMEM164 TMEM165 TMEM167A TMEM167B TMEM168 TMEM170A TMEM170B TMEM175 TMEM18 TMEM18-DT
TMEM183A TMEM184A TMEM186 TMEM187 TMEM191A TMEM198 TMEM198B TMEM201 TMEM202 TMEM204 TMEM205 TMEM208 TMEM209 TMEM210 TMEM214 TMEM216 TMEM217 TMEM218 TMEM222 TMEM223 TMEM225 TMEM229B TMEM230 TMEM231 TMEM233
TMEM237 TMEM242 TMEM243 TMEM248 TMEM255B TMEM256 TMEM259 TMEM260 TMEM266 TMEM267 TMEM269 TMEM272 TMEM273 TMEM275 TMEM30A-DT TMEM33 TMEM35B TMEM38A TMEM38B TMEM39A TMEM41B TMEM43 TMEM44 TMEM45A TMEM50B
TMEM52 TMEM52B TMEM53 TMEM59 TMEM60 TMEM62 TMEM63A TMEM63B TMEM63C TMEM64 TMEM65 TMEM67 TMEM68 TMEM69 TMEM70 TMEM72-AS1 TMEM79 TMEM80 TMEM87A TMEM87B TMEM8B TMEM9 TMEM91 TMEM92 TMEM94
TMF1 TMIGD2 TMOD1 TMOD3 TMPO TMPPE TMPRSS11F TMPRSS4 TMSB10 TMT1A TMTC3 TMTC4 TMUB2 TMX2 TMX2-CTNND1 TMX3 TMX4 TNFAIP1 TNFAIP3 TNFAIP8 TNFRSF10A TNFRSF10A-DT TNFRSF10B TNFRSF10B-AS1 TNFRSF14
TNFRSF19 TNFRSF1A TNFRSF21 TNFRSF9 TNFSF12 TNFSF12-TNFSF13 TNFSF13 TNFSF13B TNFSF14 TNFSF4 TNIK TNIP1 TNK2 TNKS TNKS2 TNKS2-DT TNNI2 TNNT2 TNPO1 TNRC18 TNRC6B TNRC6C TNS1 TNS2 TNS2-AS1
TNS4 TOB2 TOE1 TOGARAM1 TOGARAM2 TOLLIP TOLLIP-DT TOM1 TOM1L1 TOM1L2 TOMM20 TOMM20L TOMM34 TOMM40 TOMM40L TOMM5 TOMM6 TOMM7 TONSL TOP1 TOP1MT TOP2A TOP2B TOP3A TOP6BL
TOPBP1 TOR1A TOR1AIP1 TOR2A TOR3A TOX TOX-DT TOX4 TP53 TP53BP1 TP53BP2 TP53I11 TP53TG1 TPCN1 TPCN2 TPD52L1 TPD52L2 TPGS1 TPGS2 TPH2 TPM1 TPM3 TPM4 TPP1 TPP2
TPR TPRA1 TPRG1 TPRKB TPRN TPST2 TPT1 TPTE2-AS1 TPX2 TRA2B TRABD TRADD TRAF1 TRAF2 TRAF3IP2-AS1 TRAF3IP3 TRAF4 TRAF6 TRAFD1 TRAJ23 TRAJ32 TRAK1 TRAK2 TRAM1 TRAP1
TRAPPC1 TRAPPC10 TRAPPC13 TRAPPC14 TRAPPC2 TRAPPC2B TRAPPC2L TRAPPC3 TRAPPC4 TRAPPC5 TRAPPC6A TRAPPC6B TRAPPC8 TRAPPC9 TRAV14DV4 TRAV19 TRBV27 TRBV6-6 TRDD3 TRDMT1 TREM1 TREML2 TRERF1 TREX2 TRG-AS1
TRGJ1 TRGV5P TRGV7 TRIAP1 TRIB1 TRIB2 TRIB3 TRIM10 TRIM13 TRIM16 TRIM16L TRIM22 TRIM23 TRIM26 TRIM28 TRIM29 TRIM33 TRIM36 TRIM37 TRIM38 TRIM39 TRIM39-RPP21 TRIM4 TRIM45 TRIM46
TRIM52 TRIM56 TRIM6 TRIM6-TRIM34 TRIM69 TRIM8 TRIP10 TRIP11 TRIP13 TRIP4 TRIP6 TRIR TRIT1 TRMO TRMT1 TRMT10A TRMT10B TRMT13 TRMT1L TRMT2A TRMT2B TRMT44 TRMT5 TRMT6 TRMT61B
TRMU TRNAU1AP TRNT1 TROAP TRPC1 TRPC2 TRPC4 TRPC4AP TRPC6P1 TRPC6P3 TRPM1 TRPM2 TRPM7 TRPM8 TRPS1 TRPT1 TRPV2 TRPV3 TRUB1 TRUB2 TSACC TSC2 TSC22D2 TSC22D3 TSC22D4
TSEN2 TSEN34 TSG101 TSGA10 TSHR TSKS TSKU TSKU-AS1 TSLIG1 TSLIG3B TSLP TSN TSNARE1 TSNAX TSNAX-DISC1 TSNAX-DT TSNAXIP1 TSPAN10 TSPAN14 TSPAN17 TSPAN18 TSPAN3 TSPAN31 TSPAN32 TSPAN33
TSPAN4 TSPAN5 TSPOAP1 TSPOAP1-AS1 TSPY15P TSPYL1 TSPYL2 TSPYL4 TSR2 TSR3 TSSC2 TSSC4 TSSK3 TST TSTD3 TTBK2 TTC13 TTC16 TTC21A TTC21B TTC23 TTC23L TTC23L-AS1 TTC24 TTC27
TTC28-AS1 TTC3 TTC31 TTC32 TTC33 TTC38 TTC39A TTC39B TTC39C TTC4 TTC41P TTC5 TTC7A TTC7B TTC9C TTF1 TTI1 TTI2 TTK TTL TTLL11 TTLL12 TTLL5 TTLL6 TTLL7
TTLL9 TTPAL TTR TTYH1 TTYH3 TUBA1B TUBA1C TUBA3FP TUBA3GP TUBB TUBB4B TUBD1 TUBE1 TUBG1 TUBGCP3 TUBGCP5 TUFM TUFT1 TUG1 TULP3 TUSC2 TUSC3 TUT1 TUT4 TVP23A
TVP23B TWF1 TWSG1 TWSG1-DT TXLNA TXLNB TXLNG TXN TXNDC11 TXNDC12 TXNDC16 TXNDC17 TXNDC2 TXNDC9 TXNIP TXNL1 TXNL4A TXNL4B TXNRD1 TYK2 TYMS TYRO3 TYW1 TYW1B TYW3
TYW5 TZMP1 U2AF1L4 U2AF2 U2SURP U2SURP-AS1 U47924.1 U62631.1 UACA UAP1 UBA1 UBA3 UBA5 UBA52 UBA6 UBA6-DT UBA7 UBAC1 UBAC2 UBAC2-AS1 UBALD1 UBALD2 UBAP1 UBAP1L UBAP2
UBAP2L UBASH3A UBC UBE2A UBE2B UBE2C UBE2D3 UBE2D4 UBE2E1 UBE2G1 UBE2H UBE2J2 UBE2L3 UBE2M UBE2N UBE2O UBE2Q1 UBE2Q2P1 UBE2R2 UBE2S UBE2T UBE2V1 UBE2V1P4 UBE2W UBE3B
UBE3D UBE4A UBE4B UBFD1 UBL3 UBL5 UBL7 UBL7-DT UBN1 UBN2 UBOX5 UBP1 UBQLN1 UBQLN1-AS1 UBQLN4 UBR2 UBR3 UBR4 UBR5 UBR7 UBTD1 UBTD2 UBTF UBXN10 UBXN11
UBXN2A UBXN2B UBXN6 UBXN8 UCA1 UCHL3 UCHL5 UCK1 UCKL1 UCN2 UCP2 UEVLD UFD1 UFL1 UFSP1 UFSP2 UGCG UGGT1 UGP2 UGT3A1 UHMK1 UHRF2 UIMC1 ULK3 ULK4
UMAD1 UMODL1 UMPS UNC13D UNC45A UNC5B UNC93B1 UNG UNK UNKL UNKL-AS1 UPF1 UPF2 UPF3A UPF3B UPP1 UPP2 UPRT UQCC1 UQCC4 UQCC5 UQCC6 UQCR10 UQCR11 UQCRB
UQCRC1 UQCRC2 UQCRFS1-DT UQCRQ URB1 URB2 URGCP URI1 UROD UROS USB1 USE1 USF1 USF1P1 USF2 USF3 USO1 USP1 USP10 USP11 USP12 USP14 USP15 USP16 USP19
USP2 USP2-AS1 USP20 USP21 USP22 USP3 USP3-AS1 USP31 USP32 USP33 USP34 USP34-DT USP35 USP36 USP37 USP38 USP39 USP4 USP42 USP47 USP48 USP49 USP5 USP54 USP6NL
USP7 USP7-AS1 USP8 USP9X USPL1 UST UTP11 UTP15 UTP18 UTP23 UTP25 UTP3 UTRN UTS2 UTS2B UTS2R UVRAG UVSSA UXS1 UXT UXT-AS1 VAC14 VAMP1 VAMP2 VAMP3
VAMP4 VAMP8 VANGL1 VAPA VAPB VARS1 VARS2 VASP VAT1 VAV1 VCF1 VCF2 VCL VCPIP1 VCPKMT VDAC1 VDAC1P13 VDAC3 VEPH1 VEZF1 VEZT VGF VGLL4 VHL VILL
VIM VIM-AS1 VIPAS39 VIPR1 VIRMA VIRMA-DT VKORC1 VKORC1L1 VLDLR-AS1 VMA21 VMA22 VMAC VMP1 VNN1 VOPP1 VPS11 VPS13A VPS13C VPS13D VPS18 VPS26A VPS26B VPS26C VPS28 VPS29
VPS33A VPS37A VPS37B VPS45 VPS4B VPS50 VPS52 VPS53 VPS8 VRK1 VRK2 VRK3 VSIG10 VSIR VTA1 VWA1 VWA3B VWA5B2 VWA7 VWA8P1 WAPL WAPL-DT WARS2 WARS2-AS1 WAS
WASF1 WASF2 WASH3P WASHC2C WASHC2FP WASHC3 WASHC5 WASL WASL-DT WBP1 WBP11 WBP2 WBP4 WDCP WDFY1 WDFY2 WDFY4 WDHD1 WDPCP WDR1 WDR12 WDR13 WDR18 WDR19 WDR27
WDR35 WDR35-DT WDR36 WDR37 WDR4 WDR41 WDR43 WDR44 WDR45B WDR46 WDR5 WDR53 WDR54 WDR55 WDR59 WDR5B WDR6 WDR62 WDR70 WDR73 WDR75 WDR76 WDR77 WDR81 WDR83
WDR83OS WDR87 WDR89 WDSUB1 WDTC1 WEE1 WEE2-AS1 WFDC3 WHAMM WHR1 WHRN WIPF1 WIPF2 WIPI1 WIPI2 WIZ WNK1 WNK4 WNT1 WNT10A WNT10B WNT3 WRAP53 WRAP73 WRN
WRNIP1 WT1-AS WTAP WWC2 WWC2-AS1 WWC2-AS2 WWOX WWP1 WWP2 WWTR1 XAB2 XNDC1N XPC XPNPEP1 XPNPEP3 XPO1 XPO5 XPO6 XPO7 XPOT XPR1 XRCC1 XRCC2 XRCC3 XRCC4
XRCC5 XRCC6 XRN1 XRRA1 XTBD1 XXYLT1 XXYLT1-AS1 XYLB XYLT1 YAF2 YARS1 YBX1 YDJC YEATS4 YIF1A YIF1B YIPF2 YIPF3 YIPF5 YJU2 YJU2B YKT6 YME1L1 YOD1 YPEL2
YPEL3 YPEL4 YPEL5 YTHDC1 YTHDF1 YTHDF2 YTHDF3 YWHAB YWHAE YWHAG YWHAQ YWHAZ YY1 YY1AP1 Y_RNA Z82244.1 Z82244.2 Z93241.1 Z93930.3 Z94721.1 Z98752.4 Z99774.1 ZAR1L ZBED11 ZBED3-AS1
ZBED4 ZBED5 ZBED5-AS1 ZBED6 ZBED8L ZBP1 ZBTB1 ZBTB11 ZBTB11-AS1 ZBTB12 ZBTB14 ZBTB17 ZBTB18 ZBTB20 ZBTB22 ZBTB25 ZBTB3 ZBTB33 ZBTB35 ZBTB37 ZBTB38 ZBTB4 ZBTB40 ZBTB44 ZBTB44-DT
ZBTB45 ZBTB47 ZBTB48 ZBTB49 ZBTB7A ZBTB7B ZBTB7C ZBTB9 ZC2HC1C ZC3H10 ZC3H11A ZC3H12A ZC3H13 ZC3H14 ZC3H18 ZC3H3 ZC3H4 ZC3H6 ZC3H7A ZC3H8 ZC3HAV1 ZC4H2 ZCCHC14 ZCCHC17 ZCCHC2
ZCCHC24 ZCCHC3 ZCCHC8 ZCCHC9 ZCWPW1 ZCWPW2 ZDHHC12 ZDHHC13 ZDHHC14 ZDHHC16 ZDHHC17 ZDHHC18 ZDHHC2 ZDHHC24 ZDHHC4 ZDHHC5 ZDHHC7 ZDHHC8BP ZDHHC9 ZEB2 ZFAND2A ZFAND2A-DT ZFAND2B ZFAND3 ZFAND3-DT
ZFAND5 ZFAND6 ZFAS1 ZFAT ZFC3H1 ZFHX3-AS1 ZFP1 ZFP14 ZFP36L1 ZFP36L2 ZFP62 ZFP64 ZFP69B ZFP91 ZFPM1 ZFPM1-AS1 ZFR ZFTRAF1 ZFX-AS1 ZFYVE1 ZFYVE16 ZFYVE19 ZFYVE21 ZFYVE26 ZFYVE28
ZFYVE9 ZGLP1 ZGPAT ZGRF1 ZHX1 ZHX1-C8orf76 ZHX3 ZKSCAN2 ZKSCAN3 ZKSCAN5 ZMAT2 ZMAT3 ZMAT5 ZMIZ1 ZMIZ1-AS1 ZMIZ2 ZMPSTE24 ZMYM3 ZMYM4 ZMYM5 ZMYM6 ZMYND10 ZMYND12 ZMYND8 ZNF101
ZNF106 ZNF114 ZNF12 ZNF121 ZNF132 ZNF133 ZNF134 ZNF138 ZNF140 ZNF141 ZNF142 ZNF143 ZNF143-AS1 ZNF146 ZNF148 ZNF160 ZNF165 ZNF169 ZNF17 ZNF174 ZNF175 ZNF18 ZNF181 ZNF182 ZNF185
ZNF189 ZNF2 ZNF202 ZNF207 ZNF212 ZNF219 ZNF22-AS1 ZNF221 ZNF224 ZNF225 ZNF225-AS1 ZNF226 ZNF227 ZNF230 ZNF230-DT ZNF235 ZNF236-DT ZNF24 ZNF248 ZNF25 ZNF25-DT ZNF250 ZNF251 ZNF253 ZNF260
ZNF263 ZNF266 ZNF267 ZNF271P ZNF273 ZNF276 ZNF277 ZNF280D ZNF281 ZNF282 ZNF292 ZNF296 ZNF3 ZNF302 ZNF304 ZNF316 ZNF317 ZNF318 ZNF320 ZNF321P ZNF324 ZNF324B ZNF326 ZNF333 ZNF335
ZNF337 ZNF337-AS1 ZNF33A ZNF33B ZNF341-AS1 ZNF343 ZNF345 ZNF346 ZNF367 ZNF37A ZNF37BP ZNF383 ZNF384 ZNF385A ZNF385B ZNF394 ZNF395 ZNF397 ZNF398 ZNF407-AS1 ZNF408 ZNF410 ZNF414 ZNF416 ZNF417
ZNF419 ZNF420 ZNF425 ZNF428 ZNF430 ZNF431 ZNF432 ZNF436 ZNF436-AS1 ZNF438 ZNF44 ZNF443 ZNF444 ZNF445 ZNF446 ZNF449 ZNF45 ZNF451 ZNF460 ZNF460-AS1 ZNF473 ZNF48 ZNF487 ZNF491 ZNF497
ZNF500 ZNF503 ZNF503-AS2 ZNF506 ZNF510 ZNF512 ZNF513 ZNF514 ZNF517 ZNF518A ZNF524 ZNF526 ZNF527 ZNF529 ZNF529-AS1 ZNF540 ZNF546 ZNF547 ZNF548 ZNF549 ZNF550 ZNF551 ZNF552 ZNF554 ZNF557
ZNF558 ZNF559 ZNF559-ZNF177 ZNF561 ZNF561-AS1 ZNF564 ZNF565 ZNF566 ZNF566-AS1 ZNF567 ZNF56P ZNF571 ZNF571-AS1 ZNF574 ZNF575 ZNF576 ZNF581 ZNF584 ZNF585B ZNF587B ZNF589 ZNF593 ZNF594 ZNF608 ZNF609
ZNF611 ZNF614 ZNF615 ZNF616 ZNF619 ZNF621 ZNF622 ZNF623 ZNF627 ZNF628 ZNF638 ZNF639 ZNF641 ZNF646 ZNF652 ZNF652-AS1 ZNF653 ZNF654 ZNF664 ZNF665 ZNF668 ZNF674 ZNF674-AS1 ZNF680 ZNF683
ZNF684 ZNF687 ZNF687-AS1 ZNF688 ZNF689 ZNF691 ZNF691-DT ZNF692 ZNF692-DT ZNF695 ZNF696 ZNF699 ZNF7 ZNF703 ZNF706 ZNF71 ZNF717 ZNF721 ZNF740 ZNF747 ZNF747-DT ZNF749 ZNF75D ZNF76 ZNF764
ZNF766 ZNF767P ZNF768 ZNF77 ZNF773 ZNF774 ZNF775 ZNF776 ZNF780A ZNF783 ZNF784 ZNF785 ZNF786 ZNF789 ZNF79 ZNF790 ZNF799 ZNF8 ZNF8-DT ZNF8-ERVK3-1 ZNF805 ZNF821 ZNF833P ZNF837 ZNF84
ZNF84-DT ZNF843 ZNF845 ZNF850-DT ZNF852 ZNF865 ZNF875 ZNF888 ZNF890P ZNF892 ZNF92 ZNF93 ZNFX1 ZNG1E ZNHIT1 ZNHIT2 ZNHIT3 ZNRD2 ZNRF1 ZNRF2 ZNRF3 ZPR1 ZRANB3 ZRSR2 ZRSR2P1
ZSCAN16 ZSCAN16-AS1 ZSCAN2 ZSCAN22 ZSCAN25 ZSCAN30 ZSCAN31 ZSCAN32 ZSCAN5A ZSCAN5A-AS1 ZSWIM3 ZSWIM4 ZSWIM8 ZSWIM9 ZW10 ZWINT ZYG11B ZZEF1 ZZZ3
